Organism: Homo sapiens
Source: Gene Ontology annotations
Aspect: biological process
Evidence codes: IDA direct assay; IEA electronic annotation; IMP mutant phenotype; ISS sequence or structural similarity; NAS non-traceable author statement

Genes annotated directly (19):
- ANP32B (acidic nuclear phosphoprotein 32 family member B): involved in, IMP PMID:17178712
- BAG3 (BAG cochaperone 3): involved in, IMP PMID:26159920
- CAMK1 (calcium/calmodulin dependent protein kinase I): involved in, IDA (has input HDAC5) PMID:23867755
- EMD (emerin): involved in, IMP PMID:16858403
- GAS6 (growth arrest specific 6): involved in, IDA (happens during peptidyl-serine phosphorylation; causally upstream of negative regulation of endothelial cell apoptotic process) PMID:18680538
- GSK3B (glycogen synthase kinase 3 beta): acts upstream of or within, IDA PMID:14744935
- IL1B (interleukin 1 beta): involved in, NAS PMID:19281832
- LINC01134 (long independently transcribed non-coding RNA 1134): involved in, IDA (part of positive regulation of cell population proliferation; part of positive regulation of cell growth; part of negative regulation of signal transduction by p53 class mediator) PMID:35477447
- MDM2 (MDM2 proto-oncogene): involved in, IEA
- MLLT6 (MLLT6, PHD finger containing): involved in, IMP (has regulation target DOT1L) PMID:19864429
- PRKD1 (protein kinase D1): involved in, IEA
- PRP4K (pre-mRNA processing factor kinase PRP4K): involved in, IDA (part of positive regulation of hippo signaling) PMID:29695716
- RAPGEF3 (Rap guanine nucleotide exchange factor 3): involved in, IDA (has input HDAC5) PMID:23867755
- RBM22 (RNA binding motif protein 22): involved in, IDA PMID:21122810
- SFN (stratifin): involved in, IEA
- SIRT6 (sirtuin 6): involved in, IDA PMID:25009184; IDA PMID:26787900; IEA
- TPR (translocated promoter region, nuclear basket protein): involved in, ISS
- XPO4 (exportin 4): involved in, IMP PMID:16449645
- YWHAE (tyrosine 3-monooxygenase/tryptophan 5-monooxygenase activation protein epsilon): involved in, IDA PMID:12917326

GO term: positive regulation of protein export from nucleus
Any process that activates or increases the frequency, rate or extent of directed movement of proteins from the nucleus into the cytoplasm.
Identifier: GO:0046827
Synonyms: positive regulation of protein export from cell nucleus; positive regulation of protein export out of nucleus; positive regulation of protein transport from nucleus to cytoplasm; positive regulation of protein-nucleus export; up regulation of protein export from nucleus; up-regulation of protein export from nucleus
Parent terms: is a positive regulation of nucleocytoplasmic transport; is a regulation of protein export from nucleus; is a positive regulation of intracellular protein transport
Regulates: positively regulates protein export from nucleus
